# primary ciliary dyskinesia 40

Organism: Rattus norvegicus
Source: Rat Genome Database disease ontology annotations
Evidence codes: ISO sequence orthology

A primary ciliary dyskinesia characterized by a subtle defect in the bend of the distal portion of the cilia, reduced ciliary clearance in-vitro, relatively mild respiratory phenotype and laterality defects in all reported patients that has material basis in homozygous or compound heterozygous mutation in the DNAH9 gene on chromosome 17p12.

Genes annotated directly (3):
- Dnah9 (dynein, axonemal, heavy chain 9): ISO from OMIM; ISO from ClinVar PMID:16199547
- Dvl1 (dishevelled segment polarity protein 1): ISO from ClinVar PMID:25741868
- E2f6 (E2F transcription factor 6): ISO from ClinVar PMID:25741868

Identifier: DOID:0111853
Synonyms: CILD40; DNAH9-RELATED CONDITION; DNAH9-RELATED DISORDERS; primary ciliary dyskinesia 40 with or without situs inversus
Parent terms: is a autosomal recessive disease; is a primary ciliary dyskinesia
